# photoreceptor activity

Organism: Drosophila melanogaster
Source: Gene Ontology annotations
Aspect: molecular function
Evidence codes: IDA direct assay; IMP mutant phenotype

The function of absorbing and responding to incidental electromagnetic radiation, particularly visible light. The response may involve a change in conformation.

Genes annotated directly (5):
- cry (cryptochrome): enables, IDA PMID:10417378; IMP PMID:10417378; IMP PMID:18056988; IMP PMID:18597555
- inaD (inactivation no afterpotential D): enables, IMP PMID:21703451
- shakB (shaking B): enables, IMP PMID:9552170
- SK (small conductance calcium-activated potassium channel): enables, IDA PMID:21957252
- Vha100-1 (Vacuolar H[+] ATPase 100kD subunit 1): enables, IMP PMID:22753898

Further genes annotated to more specific terms (7):
ninaE Rh7 Rh2 Rh3 Rh5 Rh6 Rh4

Identifier: GO:0009881
Parent terms: is a signaling receptor activity
Child terms with annotated genes: G protein-coupled photoreceptor activity (7); blue light photoreceptor activity (1)
